# lipid catabolic process

Organism: Danio rerio
Source: Gene Ontology annotations
Aspect: biological process
Evidence codes: IBA biological aspect of ancestor; IEA electronic annotation

The chemical reactions and pathways resulting in the breakdown of lipids, compounds soluble in an organic solvent but not, or sparingly, in an aqueous solvent.

Genes annotated directly (2):
- pla1a (phospholipase A1 member A): involved in, IBA
- lipia (lipase Ia): involved in, IBA; IEA

Genes annotated directly: involved in, IEA (43):
- si:dkey-152b24.6 (si:dkey-152b24.6)
- pla2g4cl1 (phospholipase A2, group IVC (cytosolic, calcium-independent), like 1)
- plcd3b (phospholipase C, delta 3b)
- plcb4b (phospholipase C, beta 4b)
- si:dkey-266f7.9 (si:dkey-266f7.9)
- plcb1l (phospholipase C beta 1-like)
- plcl2 (phospholipase C like 2)
- plcb4a (phospholipase C, beta 4a)
- plce1 (phospholipase C, epsilon 1)
- plcl1 (phospholipase C like 1)
- si:dkey-152b24.7 (si:dkey-152b24.7)
- lipeb (lipase E, hormone sensitive type b)
- zgc:101699 (zgc:101699)
- plcxd2 (phosphatidylinositol-specific phospholipase C, X domain containing 2)
- plcd4a (phospholipase C, delta 4a)
- pnpla7b (patatin-like phospholipase domain containing 7b)
- zmp:0000000629 (zmp:0000000629)
- pla2g1b (phospholipase A2, group IB (pancreas))
- plch2a (phospholipase C, eta 2a)
- plcb1 (phospholipase C beta 1)
- plcxd1.1 (phosphatidylinositol-specific phospholipase C, X domain containing 1, tandem duplicate 1)
- plcb3 (phospholipase C, beta 3 (phosphatidylinositol-specific))
- plcb2 (phospholipase C, beta 2)
- pla2g12b (phospholipase A2, group XIIB)
- lipea (lipase E, hormone sensitive type a)
- plch1 (phospholipase C, eta 1)
- pnpla2 (patatin-like phospholipase domain containing 2)
- pnpla1 (patatin-like phospholipase domain containing 1)
- cpxm2 (carboxypeptidase X, M14 family member 2)
- apoc2 (apolipoprotein C2)
- pla2g4c (phospholipase A2, group IVC (cytosolic, calcium-independent))
- lipib (lipase Ib)
- pla2g4ab (phospholipase A2, group IVAb (cytosolic, calcium-dependent))
- plcd1b (phospholipase C, delta 1b)
- plcd4b (phospholipase C, delta 4b)
- pnpla8 (patatin-like phospholipase domain containing 8)
- pla2g4f.1 (phospholipase A2, group IVF, tandem duplicate 1)
- pla2g6 (phospholipase A2, group VI (cytosolic, calcium-independent))
- si:ch211-260p9.3 (si:ch211-260p9.3)
- si:ch73-55i23.1 (si:ch73-55i23.1)
- pnpla6 (patatin-like phospholipase domain containing 6)
- plch2b (phospholipase C, eta 2b)
- pla2g4f.2 (phospholipase A2, group IVF, tandem duplicate 2)

Further genes annotated to more specific terms (66):
cyp46a1.2, pld1a, lpl2a, abcd4, cpt1b, bco2a, pld1b, smpdl3b, decr2, plpp6, abhd2a, daglb, pld2, smpd5, smpd2a, abhd2b, acoxl, lplb, gba2, cpt1ab, eci1, naga, acer2, decr1, cpt2,
cyp26a1, si:ch211-256m1.8, echs1, neu3.5, smpd2b, angptl3, adtrp, echdc1, abhd12, acat1, cyp26b1, cyp46a1.5, acadm, galcb, si:dkey-238o13.4, cyp7a1, cpt1aa, auh, abhd6a, asah2, acot7, hacl2, smpd1, galca, pla2g4aa,
gba1, acox3, lpin2, fitm2, sgpl1, gdpd3b, lpin1b, gla, smpdl3a, cyp46a1.3, abcd1, ehhadh, si:ch211-117n7.6, abhd6b, phyh, smpd4

Identifier: GO:0016042
Synonyms: lipid breakdown; lipid catabolism; lipid degradation; lipolysis
Parent terms: is a lipid metabolic process; is a catabolic process
Child terms with annotated genes: steroid catabolic process (4); isoprenoid catabolic process (4); fatty acid catabolic process (27); phospholipid catabolic process (22); glycolipid catabolic process (7); sphingolipid catabolic process (16); glycerolipid catabolic process (17); fatty acid derivative catabolic process (1)
